ceramide binding
Homo sapiens, Gene Ontology annotations

Binding to a ceramide, a class of lipids composed of sphingosine linked to a fatty acid. Ceramides are a major component of cell membranes.

Identifier: GO:0097001
Parent terms: is a sphingolipid binding
Child terms with annotated genes: ganglioside binding (5); ceramide 1-phosphate binding (7)
Aspect: molecular function
Evidence codes: IBA biological aspect of ancestor; IDA direct assay

Genes annotated directly (9):
- CERT1 (ceramide transporter 1): enables, IDA PMID:14685229; IDA PMID:18184806
- LAPTM4B (lysosomal protein transmembrane 4 beta): enables, IDA PMID:26280656
- VDAC2 (voltage dependent anion channel 2): enables, IDA (part of mitochondrial outer membrane permeabilization) PMID:31015432
- CLN8 (CLN8 transmembrane ER and ERGIC protein): enables, IDA PMID:18317235; IBA
- PLTP (phospholipid transfer protein): enables, IDA (has input cerebroside) PMID:9132017
- MAP1LC3B (microtubule associated protein 1 light chain 3 beta): enables, IDA PMID:22922758
- CD300LF (CD300 molecule like family member f): enables, IDA PMID:24035150
- VDAC1 (voltage dependent anion channel 1): enables, IDA PMID:31015432
- PLEKHA8 (pleckstrin homology domain containing A8): enables, IDA PMID:17687330

Further genes annotated to more specific terms (10):
CLIP3, CPTP, EPDR1, GLTP, GLTPD2, MAG, PLA2G4A, PLEKHA8P1, PSAP, RTN4R
